Set: transcription from RNA polymerase III promoter (GO:0006383)
Species: Danio rerio
Database: FishEnrichr library GO Biological Process 2018
Set type: genes annotated to a Gene Ontology biological process

Genes (9):
polr3h, gtf3c6, gtf3c3, polr3k, tbp, snapc1a, snapc1b, gtf3c2, crcp
